Organism: Homo sapiens
Source: Harmonizome dataset GeneRIF Biological Term Annotations
Set type: biological term
Association: gene-biological term associations from literature-supported statements describing functions of genes
Measurement: association by literature curation

Genes (13):
ATOH1, CDH23, CHD7, FBXO11, GJB2, GJB3, GJB6, MT-TS1, NR4A2, PCDH15, SLC26A4, SLC6A4, TFAP2A

Gene list: deaf
